Organism: Mus musculus
Source: miEAA, GO Annotations indirect mature

microRNAs (3):
mmu-miR-19b-3p mmu-miR-301b-3p mmu-miR-340-5p

microRNA set: pilomotor reflex (GO:0097195)
